GO term: regulation of transcription by RNA polymerase III
Species: Canis lupus familiaris
Database: Gene Ontology annotations
Description: Any process that modulates the frequency, rate or extent of transcription mediated by RNA ploymerase III.
Identifier: GO:0006359
Synonyms: regulation of transcription from Pol III promoter; regulation of transcription from RNA polymerase III promoter
Parent terms: is a regulation of DNA-templated transcription
Regulates: regulates transcription by RNA polymerase III
Child terms with annotated genes: negative regulation of transcription by RNA polymerase III (2); positive regulation of transcription by RNA polymerase III (12)
Aspect: biological process
Evidence codes: IEA electronic annotation

Genes annotated directly (2):
- BRF2 (BRF2 RNA polymerase III transcription initiation factor subunit): involved in, IEA
- DHX36 (DEAH-box helicase 36): involved in, IEA

Further genes annotated to more specific terms (13):
- BAZ1B (bromodomain adjacent to zinc finger domain 1B)
- BDP1 (B double prime 1, subunit of RNA polymerase III transcription initiation factor IIIB)
- CHD8 (chromodomain helicase DNA binding protein 8)
- DDX21 (DExD-box helicase 21)
- ICE1 (interactor of little elongation complex ELL subunit 1)
- ICE2 (interactor of little elongation complex ELL subunit 2)
- MAF1 (MAF1 homolog, negative regulator of RNA polymerase III)
- MTOR (mechanistic target of rapamycin kinase)
- MYBBP1A (MYB binding protein 1a)
- RPTOR (regulatory associated protein of MTOR complex 1)
- SETD5 (SET domain containing 5)
- SF3B1 (splicing factor 3b subunit 1)
- TBP (TATA-box binding protein)
